GO term: receptor antagonist activity
Species: Bos taurus
Database: Gene Ontology annotations
Description: The activity of a gene product that interacts with a receptor to decrease the ability of the receptor agonist to bind and activate the receptor.
Identifier: GO:0048019
Parent terms: is a signaling receptor inhibitor activity
Child terms with annotated genes: interleukin-1 receptor antagonist activity (1); activin receptor antagonist activity (1); chemokine receptor antagonist activity (1)
Aspect: molecular function
Evidence codes: IBA biological aspect of ancestor; IEA electronic annotation; ISS sequence or structural similarity

Genes annotated directly (6):
- WFIKKN2 (WAP, follistatin/kazal, immunoglobulin, kunitz and netrin domain containing 2): enables, IBA; IEA
- DKK1 (dickkopf WNT signaling pathway inhibitor 1): enables, IEA
- DKK4 (dickkopf WNT signaling pathway inhibitor 4): enables, IBA
- ASIP (agouti signaling protein): enables, ISS
- LRPAP1 (LDL receptor related protein associated protein 1): enables, IEA; IBA
- AGRP (agouti related neuropeptide): enables, IEA

Further genes annotated to more specific terms (3):
- CCL5 (C-C motif chemokine ligand 5)
- FST (follistatin)
- IL1RN (interleukin 1 receptor antagonist)
